Gene set: CD200 PCa
Species: Homo sapiens
Database: Enrichr library Enrichr Users Contributed Lists 2020
Set type: gene lists contributed by users
Resource: https://maayanlab.cloud/Enrichr

Genes (90):
ACSL4 ADCY3 ANXA6 AQP1 ARHGAP23 ARHGEF2 BDKRB2 BST1 C1S CALHM2 CAV2 CD93 CFH CH25H CNRIP1 CORO1C CSF1 DACT1 DLC1 DNAJB4 DNM3 DPYSL2 EHD2 ENTPD1 EPB41L2
FCHSD2 FERMT2 FGD5 FILIP1L FOXF1 FZD7 GAS6 GEM GIPC2 GJC1 GLIS2 GRK5 HEPH HIC1 IL33 JAM2 KANK2 KIFC3 KSR1 LDB2 MAP3K8 MCAM MMRN2 MNDA MSN
MSRB3 MYCT1 PALLD PLEKHO2 PLK3 PMP22 PRNP PYHIN1 RARA RHOJ RND3 RUSC2 S1PR2 SCARF1 SCHIP1 SELP SH2B3 SH3BP5 SLC2A14 SLC2A3 SLC43A3 SLMAP SPARCL1 SRGN STOM
SYDE1 SYT11 TCEAL7 TCF7L1 TGFBR2 TGFBR3 TINAGL1 TIPE3 TMEM51 TRPC1 TSPAN18 TSPAN7 VIM ZEB2 ZYX
